# Small for gestational age

Organism: Homo sapiens
Source: Human Phenotype Ontology gene annotations

Smaller than normal size according to sex and gestational age related norms, defined as a weight below the 10th percentile for the gestational age.

Genes with this phenotype in their diseases (302):
- ABCB11: Intrahepatic cholestasis of pregnancy (ORPHA:69665, very rare)
- ABCB4: Intrahepatic cholestasis of pregnancy (ORPHA:69665, very rare)
- ABCC8: Transient neonatal diabetes mellitus (ORPHA:99886, very frequent); diabetes mellitus, permanent neonatal 3 (OMIM:618857, 1/1)
- ACADVL: Very long chain acyl-CoA dehydrogenase deficiency (ORPHA:26793, occasional)
- ACTB: developmental malformations-deafness-dystonia syndrome (OMIM:607371, 2/2)
- ADA2: Diamond-Blackfan anemia (ORPHA:124, frequent)
- AK2: reticular dysgenesis (OMIM:267500, 3/6)
- ALB: Congenital analbuminemia (ORPHA:86816, frequent)
- ALG12: ALG12-congenital disorder of glycosylation (OMIM:607143)
- ALG8: ALG8-CDG (ORPHA:79325, occasional)
- ANAPC1: Rothmund-Thomson syndrome type 1 (ORPHA:221008, frequent)
- AR: Non-syndromic posterior hypospadias (ORPHA:95706, very rare)
- ARID2: Coffin-Siris syndrome 6 (OMIM:617808, 1/1)
- ASCL1: Haddad syndrome (ORPHA:99803, very frequent)
- ASH1L: intellectual developmental disorder, autosomal dominant 52 (OMIM:617796, 1/1)
- ATP8B1: Intrahepatic cholestasis of pregnancy (ORPHA:69665, very rare)
- AUTS2: Autism spectrum disorder due to AUTS2 deficiency (ORPHA:352490, frequent); autism spectrum disorder due to AUTS2 deficiency (OMIM:615834, 7/17)
- B4GALT1: B4GALT1-CDG (ORPHA:79332, occasional)
- BLM: Bloom syndrome (OMIM:210900, 6/6); Bloom syndrome (ORPHA:125, very frequent)
- BSND: Bartter syndrome type 4 (ORPHA:89938, frequent)
- BUB1B (BUB1 mitotic checkpoint serine/threonine kinase B): mosaic variegated aneuploidy syndrome 1 (OMIM:257300, 9/9)
- CAMK2B: intellectual developmental disorder, autosomal dominant 54 (OMIM:617799, 1/10)
- CARS1: microcephaly, developmental delay, and brittle hair syndrome (OMIM:618891, 1/4)
- CAV1: partial lipodystrophy, congenital cataracts, and neurodegeneration syndrome (OMIM:606721, 1/2)
- CCDC8: 3M syndrome 3 (OMIM:614205, 6/6)
- CCNQ: syndactyly-telecanthus-anogenital and renal malformations syndrome (OMIM:300707, 1/6)
- CDAN1 (codanin 1): anemia, congenital dyserythropoietic, type 1a (OMIM:224120, 1/1)
- CDKN1C: Silver-Russell syndrome due to a point mutation (ORPHA:397590, very frequent)
- CENPE: microcephaly 13, primary, autosomal recessive (OMIM:616051, 2/2)
- CEP57: mosaic variegated aneuploidy syndrome 2 (OMIM:614114, 4/5)
- CILK1: Cranioectodermal dysplasia 6 (OMIM:621337, 1/2)
- CLCNKA: Bartter syndrome type 4 (ORPHA:89938, frequent)
- CLCNKB: Bartter syndrome type 4 (ORPHA:89938, frequent)
- CLTCL1: Congenital insensitivity to pain with severe intellectual disability (ORPHA:453510, occasional)
- CNKSR2: intellectual developmental disorder, X-linked, syndromic, Houge type (OMIM:301008, 1/1)
- CNOT1: Pancreatic agenesis-holoprosencephaly syndrome (ORPHA:556955, frequent)
- CNTN1 (contactin 1): Compton-North congenital myopathy (OMIM:612540)
- COG7: COG7-CDG (ORPHA:79333, frequent)
- COL1A1: osteogenesis imperfecta type 2 (OMIM:166210)
- COL1A2: osteogenesis imperfecta type 2 (OMIM:166210)
- COQ7: primary coenzyme Q10 deficiency 8 (OMIM:616733)
- CORIN: Preeclampsia (ORPHA:275555, occasional)
- COX20: mitochondrial complex IV deficiency, nuclear type 11 (OMIM:619054, 1/1)
- CPLX1: Wolf-Hirschhorn syndrome (OMIM:194190, very frequent)
- CREB3L1: osteogenesis imperfecta type 16 (OMIM:616229)
- CREBBP: Rubinstein-Taybi syndrome due to CREBBP mutations (OMIM:180849, 2/4); Menke-Hennekam syndrome (ORPHA:592574, occasional)
- CRIPT (CXXC repeat containing interactor of PDZ3 domain): Rothmund-Thomson syndrome type 3 (OMIM:615789, 4/4)
- CRLS1 (cardiolipin synthase 1): combined oxidative phosphorylation deficiency 57 (OMIM:620167, 1/4)
- CTBP1: Wolf-Hirschhorn syndrome (OMIM:194190, very frequent)
- CTCF (CCCTC-binding factor): CTCF-related neurodevelopmental disorder (ORPHA:363611, frequent)
- CTNNB1: severe intellectual disability-progressive spastic diplegia syndrome (OMIM:615075, 1/4)
- CUL7: 3M syndrome 1 (OMIM:273750)
- CYB5A: Autosomal recessive methemoglobinemia (ORPHA:621, very rare)
- CYB5R3: Autosomal recessive methemoglobinemia (ORPHA:621, very rare)
- DALRD3 (DALR anticodon binding domain containing 3): developmental and epileptic encephalopathy, 86 (OMIM:618910, 1/2)
- DEF6: immunodeficiency 87 and autoimmunity (OMIM:619573, 2/3)
- DHDDS: (OMIM:621567, 1/1)
- DHX9: intellectual developmental disorder, autosomal dominant 75 (OMIM:620988, 1/1)
- DLK1: Kagami-Ogata syndrome due to maternal 14q32.2 hypermethylation (ORPHA:254534, occasional); Temple syndrome due to maternal uniparental disomy of chromosome 14 (ORPHA:96184, frequent)
- DNA2: Rothmund-Thomson syndrome type 4 (OMIM:620819, 6/7)
- DNAJC21: Shwachman-Diamond syndrome 1 (OMIM:260400)
- DNM2: fetal akinesia-cerebral and retinal hemorrhage syndrome (OMIM:615368, 3/3)
- DST: congenital myopathy 29 (OMIM:621510, 1/13)
- DTYMK: neurodegeneration, childhood-onset, with progressive microcephaly (OMIM:619847, 1/2)
- DYRK1A: Intellectual disability syndrome due to a DYRK1A point mutation (ORPHA:464311, frequent); DYRK1A-related intellectual disability syndrome due to 21q22.13q22.2 microdeletion (ORPHA:268261, frequent); DYRK1A-related intellectual disability syndrome (OMIM:614104, 5/6)
- EHMT1: Kleefstra syndrome 1 (OMIM:610253, 12/92)
- EIF2S3: MEHMO syndrome (OMIM:300148, 6/9)
- EMG1: Bowen-Conradi syndrome (OMIM:211180)
- EP300: Rubinstein-Taybi syndrome due to CREBBP mutations (OMIM:180849, 2/4)
- EPCAM: congenital diarrhea 5 with tufting enteropathy (OMIM:613217, occasional)
- ERCC2: cerebrooculofacioskeletal syndrome 2 (OMIM:610756, 1/1); trichothiodystrophy 1, photosensitive (OMIM:601675)
- ERCC5: xeroderma pigmentosum group G (OMIM:278780, 1/1)
- ERCC6: cerebrooculofacioskeletal syndrome 1 (OMIM:214150, 3/3); Cockayne syndrome type 2 (OMIM:133540)
- ESAM: neurodevelopmental disorder with intracranial hemorrhage, seizures, and spasticity (OMIM:620371, 1/1)
- FAM111A: autosomal dominant Kenny-Caffey syndrome (OMIM:127000)
- FANCA (FA complementation group A): Fanconi anemia complementation group A (OMIM:227650)
- FANCC: Fanconi anemia complementation group C (OMIM:227645)
- FANCD2: Fanconi anemia complementation group D2 (OMIM:227646, 24/29)
- FANCE: Fanconi anemia complementation group E (OMIM:600901)
- FARSB: Rajab interstitial lung disease with brain calcifications 1 (OMIM:613658, 1/1)
- FASTKD5: (OMIM:621431, 1/1)
- FBN1: Neonatal Marfan syndrome (ORPHA:284979, very frequent)
- FBXL4: mitochondrial DNA depletion syndrome 13 (OMIM:615471, 28/44)
- FBXO22 (F-box protein 22): Tayoun-Maawali syndrome (OMIM:621184, 5/6)
- FGFRL1: Wolf-Hirschhorn syndrome (OMIM:194190, very frequent)
- FIG4: Yunis-Varon syndrome (OMIM:216340, 10/25)
- FLCN: Potocki-Lupski syndrome (OMIM:610883)
- FLT1: Preeclampsia (ORPHA:275555, occasional)
- FRYL: Pan-Chung-Bellen syndrome (OMIM:621049, 2/6)
- FZD4: Retinopathy of prematurity (ORPHA:90050, very frequent)
- GALK1: Galactokinase deficiency (ORPHA:79237, occasional)
- GATA1: Diamond-Blackfan anemia (ORPHA:124, frequent)
- GATA6 (GATA binding protein 6): Pancreatic hypoplasia-diabetes-congenital heart disease syndrome (ORPHA:2255, frequent)
- GCK: permanent neonatal diabetes mellitus 1 (OMIM:606176, 3/3)
- GeneID:105259599: Silver-Russell Syndrome 1 (OMIM:180860)
- GINS3: Meier-Gorlin syndrome 9 (OMIM:621512, 5/5)
- GK: inborn glycerol kinase deficiency (OMIM:307030)
- GMNN: Meier-Gorlin syndrome 6 (OMIM:616835, 3/3)
- GNPTAB (N-acetylglucosamine-1-phosphate transferase subunits alpha and beta): mucolipidosis type III, alpha/beta (OMIM:252600, 1/1)
- GON4L (gon-4 like): Li-Takada-Miyake syndrome (OMIM:621212, 1/1)
- GRB10 (growth factor receptor bound protein 10): Silver-Russell syndrome due to maternal uniparental disomy of chromosome 7 (ORPHA:96182, frequent)
- GRIN2A: Early-onset epileptic encephalopathy and intellectual disability due to GRIN2A mutation (ORPHA:289266, occasional); epilepsy, focal, with speech disorder and with or without impaired intellectual development (OMIM:245570, 1/4)
- GTF2E2: trichothiodystrophy 6, nonphotosensitive (OMIM:616943)
- GTF2H4: (OMIM:621435, 1/1)
- GUF1: developmental and epileptic encephalopathy, 40 (OMIM:617065, 2/3)
- GUK1: mitochondrial DNA depletion syndrome-21 (OMIM:621071, 2/2)
- H19: Silver-Russell syndrome due to an imprinting defect of 11p15 (ORPHA:231140, very frequent); Silver-Russell syndrome due to 11p15 microduplication (ORPHA:231144, frequent)
- HADHA: mitochondrial trifunctional protein deficiency 1 (OMIM:609015)
- HEATR3: Diamond-Blackfan anemia (ORPHA:124, frequent)
- HMGA2 (high mobility group AT-hook 2): Silver-Russell syndrome due to a point mutation (ORPHA:397590, very frequent); Silver-Russell syndrome 5 (OMIM:618908, 1/1)
- HNF1A: Hyperinsulinism due to HNF1A deficiency (ORPHA:324575, occasional)
- HSD11B2: apparent mineralocorticoid excess (OMIM:218030)
- HUWE1: intellectual developmental disorder, X-linked, syndromic, Turner type (OMIM:309590)
- HYMAI: Transient neonatal diabetes mellitus (ORPHA:99886, very frequent)
- IARS1: growth retardation, intellectual developmental disorder, hypotonia, and hepatopathy (OMIM:617093, 1/1)
- IGF1: Growth delay due to insulin-like growth factor type 1 deficiency (ORPHA:73272, very frequent)
- IGF2: Silver-Russell syndrome due to an imprinting defect of 11p15 (ORPHA:231140, very frequent); Silver-Russell syndrome due to 11p15 microduplication (ORPHA:231144, frequent); Silver-Russell syndrome 3 (OMIM:616489, 4/4); 2 more
- IGHMBP2: autosomal recessive distal spinal muscular atrophy 1 (OMIM:604320)
- INS: diabetes mellitus, permanent neonatal 4 (OMIM:618858)
- INSR: Rabson-Mendenhall syndrome (OMIM:262190)
- IRF6: Isolated cleft lip (ORPHA:199302, occasional)
- ITPR1: spinocerebellar ataxia type 29 (OMIM:117360, 2/2)
- JKAMP: neurodevelopmental disorder with seizures and impaired intellectual and language development (OMIM:621533, 1/1)
- KANSL1: Koolen-de Vries syndrome (OMIM:610443, 6/22)
- KARS1: leukoencephalopathy, progressive, infantile-onset, with or without deafness (OMIM:619147, 1/1)
- KCNJ1: Bartter disease type 2 (OMIM:241200)
- KCNJ11: Transient neonatal diabetes mellitus (ORPHA:99886, very frequent)
- KDM2B: neurodevelopmental disorder with congenital cardiac defects and variable renal and ocular abnormalities (OMIM:621474, 1/9)
- KDM6B: neurodevelopmental disorder with coarse facies and mild distal skeletal abnormalities (OMIM:618505, 1/1)
- KICS2: autosomal recessive intellectual developmental disorder 83 (OMIM:621100, 5/7)
- KIF22: Spondyloepimetaphyseal dysplasia with joint laxity, leptodactylic type (ORPHA:93360, frequent)
- LARS2: hydrops-lactic acidosis-sideroblastic anemia-multisystemic failure syndrome (OMIM:617021, 1/1)
- LETM1: Wolf-Hirschhorn syndrome (OMIM:194190, very frequent)
- LIG4: DNA ligase IV deficiency (OMIM:606593, 1/1)
- LMBRD1: methylmalonic aciduria and homocystinuria type cblF (OMIM:277380, 4/12)
- LONP1: Pyruvate dehydrogenase E1-alpha deficiency (ORPHA:79243, very frequent)
- LRP5: Retinopathy of prematurity (ORPHA:90050, very frequent)
- LRPPRC: congenital lactic acidosis, Saguenay-Lac-Saint-Jean type (OMIM:220111, 1/10)
- MAGEL2: Prader-Willi syndrome due to maternal uniparental disomy of chromosome 15 (ORPHA:98754, occasional); Prader-Willi syndrome due to paternal deletion of 15q11q13 type 2 (ORPHA:177904, occasional); Prader-Willi syndrome due to paternal deletion of 15q11q13 type 1 (ORPHA:177901, occasional)
- MAMLD1: Non-syndromic posterior hypospadias (ORPHA:95706, very rare)
- MAPKAPK5: neurocardiofaciodigital syndrome (OMIM:619869, 1/3)
- MAU2: Cornelia de Lange syndrome 7 (OMIM:621570, 2/3)
- MBTPS1: spondyloepiphyseal dysplasia, kondo-fu type (OMIM:618392, 1/1)
- MCTP2: Distal deletion 15q syndrome (ORPHA:1596, very frequent)
- MED16: Guillouet-Gordon syndrome (OMIM:621220, 1/22)
- MEG3: Kagami-Ogata syndrome due to maternal 14q32.2 hypermethylation (ORPHA:254534, occasional); Temple syndrome due to maternal uniparental disomy of chromosome 14 (ORPHA:96184, frequent)
- MMACHC (metabolism of cobalamin associated C): methylmalonic aciduria and homocystinuria type cblC (OMIM:277400, 1/3)
- MPV17: mitochondrial DNA depletion syndrome 6 (hepatocerebral type) (OMIM:256810, 1/10)
- MRPS16: combined oxidative phosphorylation defect type 2 (OMIM:610498, 1/1)
- MSX1: Isolated cleft lip (ORPHA:199302, occasional)
- MTO1: mitochondrial hypertrophic cardiomyopathy with lactic acidosis due to MTO1 deficiency (OMIM:614702)
- MUSK: fetal akinesia deformation sequence 1 (OMIM:208150)
- MYH3: Freeman-Sheldon syndrome (OMIM:193700)
- NCAPD2: microcephaly 21, primary, autosomal recessive (OMIM:617983, 1/1)
- NCAPD3: microcephaly 22, primary, autosomal recessive (OMIM:617984, 1/2)
- NCAPH: microcephaly 23, primary, autosomal recessive (OMIM:617985, 1/1)
- NDN: Prader-Willi syndrome due to maternal uniparental disomy of chromosome 15 (ORPHA:98754, occasional); Prader-Willi syndrome due to paternal deletion of 15q11q13 type 2 (ORPHA:177904, occasional); Prader-Willi syndrome due to paternal deletion of 15q11q13 type 1 (ORPHA:177901, occasional)
- NDP: Retinopathy of prematurity (ORPHA:90050, very frequent)
- NDUFA6: mitochondrial complex I deficiency, nuclear type 33 (OMIM:618253, 2/4)
- NDUFB7: mitochondrial complex I deficiency, nuclear type 39 (OMIM:620135, 1/1)
- NDUFB8: mitochondrial complex I deficiency, nuclear type 32 (OMIM:618252, 1/2)
- NECTIN1: Isolated cleft lip (ORPHA:199302, occasional)
- NGLY1: Alacrimia-choreoathetosis-liver dysfunction syndrome (ORPHA:404454, frequent)
- NKX3-2: spondylo-megaepiphyseal-metaphyseal dysplasia (OMIM:613330, 1/3)
- NOTCH3: autosomal recessive cerebral arteriopathy with subcortical infarcts and leukoencephalopathy 1 (OMIM:621295, 3/3)
- NPHS1: congenital nephrotic syndrome, Finnish type (OMIM:256300)
- NR1H4: Intrahepatic cholestasis of pregnancy (ORPHA:69665, very rare)
- NR4A2 (nuclear receptor subfamily 4 group A member 2): Developmental delay-language impairment-dopa responsive dystonia-parkinsonism syndrome due to 2q24 microdeletion (ORPHA:1617, very frequent)
- NSD2: Wolf-Hirschhorn syndrome (OMIM:194190, very frequent)
- NSF (N-ethylmaleimide sensitive factor, vesicle fusing ATPase): developmental and epileptic encephalopathy 96 (OMIM:619340, 1/2)
- NSMCE3: lung disease, immunodeficiency, and chromosome breakage syndrome; (OMIM:617241, 1/4)
- NSUN2: intellectual developmental disorder, autosomal recessive 5 (OMIM:611091)
- NUDT2: intellectual developmental disorder with or without peripheral neuropathy (OMIM:619844, 5/5)
- NUP188: sandestig-stefanova syndrome (OMIM:618804, 2/2)
- OBSL1: 3M syndrome 2 (OMIM:612921, 1/1)
- OCA2: Prader-Willi syndrome due to maternal uniparental disomy of chromosome 15 (ORPHA:98754, occasional); Prader-Willi syndrome due to paternal deletion of 15q11q13 type 2 (ORPHA:177904, occasional); Prader-Willi syndrome due to paternal deletion of 15q11q13 type 1 (ORPHA:177901, occasional)
- ORC1: Meier-Gorlin syndrome 1 (OMIM:224690)
- OTUD5: multiple congenital anomalies-neurodevelopmental syndrome, X-linked (OMIM:301056, 7/9)
- PALB2: Fanconi anemia complementation group N (OMIM:610832, 1/1)
- PAM16: autosomal recessive spondylometaphyseal dysplasia, Megarbane type (OMIM:613320, 4/4)
- PAX2: Renal hypoplasia, bilateral (ORPHA:97362, occasional)
- PBX1: Renal hypoplasia, bilateral (ORPHA:97362, occasional)
- PDHA1: pyruvate dehydrogenase E1-alpha deficiency (OMIM:312170); Pyruvate dehydrogenase E1-alpha deficiency (ORPHA:79243, very frequent)
- PET100: mitochondrial complex IV deficiency, nuclear type 12 (OMIM:619055, 1/1)
- PEX2: peroxisome biogenesis disorder 5A (Zellweger) (OMIM:614866, 1/4)
- PHOX2B: Haddad syndrome (ORPHA:99803, very frequent)
- PIK3C2A: oculocerebrodental syndrome (OMIM:618440)
- PIK3R1: SHORT syndrome (OMIM:269880, 5/8)
- PLAG1: Silver-Russell syndrome due to a point mutation (ORPHA:397590, very frequent); silver-russell syndrome 4 (OMIM:618907, 4/5)
- PLAGL1: Transient neonatal diabetes mellitus (ORPHA:99886, very frequent)
- PNPLA6: Oliver-McFarlane syndrome (OMIM:275400); Trichomegaly-retina pigmentary degeneration-dwarfism syndrome (ORPHA:3363, frequent)
- POC1A (POC1 centriolar protein A): short stature-onychodysplasia-facial dysmorphism-hypotrichosis syndrome (OMIM:614813, 5/5)
- POLR1A: leukodystrophy, hypomyelinating, 27 (OMIM:620675, 2/4)
- POLR3A: Wiedemann-Rautenstrauch syndrome (OMIM:264090, 7/7)
- POR (cytochrome p450 oxidoreductase): Antley-Bixler syndrome with genital anomalies and disordered steroidogenesis (OMIM:201750)
- PPFIA3: PPFIA3-related neurodevelopmental disorder (OMIM:621122, 2/2)
- PPFIBP1: neurodevelopmental disorder with seizures, microcephaly, and brain abnormalities (OMIM:620024, 9/16)
- PPP1R15B: microcephaly, short stature, and impaired glucose metabolism 2 (OMIM:616817); Primary microcephaly-mild intellectual disability-young-onset diabetes syndrome (ORPHA:391408, very frequent)
- PPP2R3C: gonadal dysgenesis, dysmorphic facies, retinal dystrophy, and myopathy (OMIM:618419, 2/4)
- PQBP1: X-linked intellectual disability, Sutherland-Haan type (ORPHA:93950, frequent)
- PRDX1 (peroxiredoxin 1): methylmalonic aciduria and homocystinuria type cblC (OMIM:277400, 1/3)
- PRKAR1A: Acrodysostosis 1 with or without hormone resistance (OMIM:101800, 1/3)
- PRPS1: phosphoribosylpyrophosphate synthetase superactivity (OMIM:300661, 1/1)
- PSMD12: Stankiewicz-Isidor syndrome (OMIM:617516, 2/2)
- PTCD3: combined oxidative phosphorylation deficiency 51 (OMIM:619057, 1/1)
- PTF1A: pancreatic agenesis 2 (OMIM:615935)
- PTS: BH4-deficient hyperphenylalaninemia A (OMIM:261640, 1/2)
- PUF60: 8q24.3 microdeletion syndrome (ORPHA:508488, occasional); 8q24.3 microdeletion syndrome (OMIM:615583, 1/1)
- RAI1: Potocki-Lupski syndrome (OMIM:610883)
- RBBP8: Seckel syndrome 2 (OMIM:606744, 1/1)
- RBMX: Severe X-linked intellectual disability, Gustavson type (ORPHA:3078, frequent)
- RECQL4: Rothmund-Thomson syndrome type 2 (OMIM:268400, frequent); Rothmund-Thomson syndrome type 2 (ORPHA:221016, frequent)
- RET: Haddad syndrome (ORPHA:99803, very frequent)
- RNU4ATAC: Lowry-Wood syndrome (OMIM:226960, 3/3)
- RNU6ATAC: Mendez-Johnson immunoneurologic syndrome (OMIM:621585, 2/5)
- RPL11: Diamond-Blackfan anemia (ORPHA:124, frequent)
- RPL15: Diamond-Blackfan anemia (ORPHA:124, frequent)
- RPL18: Diamond-Blackfan anemia (ORPHA:124, frequent)
- RPL26: Diamond-Blackfan anemia (ORPHA:124, frequent)
- RPL27: Diamond-Blackfan anemia (ORPHA:124, frequent)
- RPL31: Diamond-Blackfan anemia (ORPHA:124, frequent)
- RPL35: Diamond-Blackfan anemia (ORPHA:124, frequent)
- RPL35A: Diamond-Blackfan anemia (ORPHA:124, frequent)
- RPL5: Diamond-Blackfan anemia (ORPHA:124, frequent)
- RPL8: Diamond-Blackfan anemia (ORPHA:124, frequent)
- RPL9: Diamond-Blackfan anemia (ORPHA:124, frequent)
- RPS10: Diamond-Blackfan anemia (ORPHA:124, frequent)
- RPS15A: Diamond-Blackfan anemia (ORPHA:124, frequent)
- RPS17 (ribosomal protein S17): Diamond-Blackfan anemia (ORPHA:124, frequent)
- RPS19: Diamond-Blackfan anemia (ORPHA:124, frequent)
- RPS20: Diamond-Blackfan anemia (ORPHA:124, frequent)
- RPS24: Diamond-Blackfan anemia (ORPHA:124, frequent)
- RPS26 (ribosomal protein S26): Diamond-Blackfan anemia (ORPHA:124, frequent)
- RPS27: Diamond-Blackfan anemia (ORPHA:124, frequent)
- RPS28: Diamond-Blackfan anemia (ORPHA:124, frequent)
- RPS29: Diamond-Blackfan anemia (ORPHA:124, frequent)
- RPS6KA3: intellectual developmental disorder, X-linked 19 (OMIM:300844, 1/6)
- RPS7: Diamond-Blackfan anemia (ORPHA:124, frequent)
- RTL1: Kagami-Ogata syndrome due to maternal 14q32.2 hypermethylation (ORPHA:254534, occasional); Temple syndrome due to maternal uniparental disomy of chromosome 14 (ORPHA:96184, frequent)
- SALL1: Townes-Brocks syndrome 1 (OMIM:107480, 1/4)
- SBDS: Shwachman-Diamond syndrome 1 (OMIM:260400)
- SEC61A1: hyperuricemic nephropathy, familial juvenile type 4 (OMIM:617056, 6/6)
- SHROOM4: X-linked intellectual disability, Stocco Dos Santos type (ORPHA:85288, frequent)
- SIN3A: chromosome 15q24 deletion syndrome (OMIM:613406); 15q24 microdeletion syndrome (ORPHA:94065, frequent)
- SIX2: SIX2-related frontonasal dysplasia (ORPHA:488437, frequent)
- SKIC2: trichohepatoenteric syndrome 2 (OMIM:614602, 11/11); Trichohepatoenteric syndrome (ORPHA:84064, frequent)
- SKIC3: trichohepatoenteric syndrome 1 (OMIM:222470); Trichohepatoenteric syndrome (ORPHA:84064, frequent)
- SLC12A1: Bartter disease type 1 (OMIM:601678, 5/5)
- SLC16A2 (solute carrier family 16 member 2): Allan-Herndon-Dudley syndrome (ORPHA:59, very rare)
- SLC25A24: Fontaine progeroid syndrome (OMIM:612289, 4/4)
- SLC26A2: diastrophic dysplasia (OMIM:222600, 10/10)
- SLC35C1: Leukocyte adhesion deficiency type II (ORPHA:99843, frequent)
- SLC4A10: neurodevelopmental disorder with hypotonia and characteristic brain abnormalities (OMIM:620746, 3/10)
- SMAD4: Myhre syndrome (OMIM:139210, 5/7)
- SMARCAL1: Schimke immuno-osseous dysplasia (ORPHA:1830, occasional); Schimke immuno-osseous dysplasia (OMIM:242900, 3/3)
- SNIP1 (Smad nuclear interacting protein 1): psychomotor retardation, epilepsy, and craniofacial dysmorphism (OMIM:614501, 18/35)
- SNRPN: Prader-Willi syndrome due to maternal uniparental disomy of chromosome 15 (ORPHA:98754, occasional); Prader-Willi syndrome due to paternal deletion of 15q11q13 type 2 (ORPHA:177904, occasional); Prader-Willi syndrome due to paternal deletion of 15q11q13 type 1 (ORPHA:177901, occasional)
- SPR: Dopa-responsive dystonia due to sepiapterin reductase deficiency (ORPHA:70594, occasional)
- SRCAP: Floating-Harbor syndrome (ORPHA:2044, very frequent)
- SRP54: Shwachman-Diamond syndrome 1 (OMIM:260400)
- STAG1: intellectual developmental disorder, autosomal dominant 47 (OMIM:617635, 2/15)
- STAMBP (STAM binding protein): microcephaly-capillary malformation syndrome (OMIM:614261, 7/10)
- STOX1: Preeclampsia (ORPHA:275555, occasional)
- SUCLA2: mitochondrial DNA depletion syndrome, encephalomyopathic form with methylmalonic aciduria (OMIM:612073, 2/2)
- SUPT7L: FISCHER-ZIRNSAK PROGEROID SYNDROME (OMIM:621130, 1/1)
- SYNE1: Autosomal recessive myogenic arthrogryposis multiplex congenita (ORPHA:319332, occasional); arthrogryposis multiplex congenita 3, myogenic type (OMIM:618484, 1/3)
- TAF11: Isolated cleft lip (ORPHA:199302, occasional)
- TAF13: intellectual developmental disorder, autosomal recessive 60 (OMIM:617432, 4/4)
- TALDO1: transaldolase deficiency (OMIM:606003)
- TAPT1: complex lethal osteochondrodysplasia (OMIM:616897)
- TBL1XR1: Pierpont syndrome (ORPHA:487825, frequent)
- TBR1: Developmental delay-language impairment-dopa responsive dystonia-parkinsonism syndrome due to 2q24 microdeletion (ORPHA:1617, very frequent)
- THOC2: intellectual developmental disorder, X-linked, syndromic, Kumar type (OMIM:300957, 10/34)
- THRB (thyroid hormone receptor beta): thyroid hormone resistance, generalized, autosomal recessive (OMIM:274300)
- TIMM22: combined oxidative phosphorylation deficiency 43 (OMIM:618851, 1/1)
- TMEM70: mitochondrial complex V (ATP synthase) deficiency, nuclear type 2 (OMIM:614052)
- TONSL: SPONASTRIME dysplasia (ORPHA:93357, frequent)
- TP63: Isolated cleft lip (ORPHA:199302, occasional)
- TRAIP: Seckel syndrome 9 (OMIM:616777)
- TRMT1: intellectual developmental disorder, autosomal recessive 68 (OMIM:618302, 3/7)
- TRMT10A (tRNA methyltransferase 10A): Primary microcephaly-mild intellectual disability-young-onset diabetes syndrome (ORPHA:391408, very frequent)
- TSHR: Familial hyperthyroidism due to mutations in TSH receptor (ORPHA:424, very frequent); familial hyperthyroidism due to mutations in TSH receptor (OMIM:609152)
- TSR2: Diamond-Blackfan anemia (ORPHA:124, frequent)
- UBR1: Johanson-Blizzard syndrome (OMIM:243800, 1/1)
- UQCRC2: mitochondrial complex III deficiency nuclear type 5 (OMIM:615160, 1/3)
- UQCRFS1: mitochondrial complex III deficiency, nuclear type 10 (OMIM:618775, 1/2)
- VARS2: combined oxidative phosphorylation defect type 20 (OMIM:615917, 1/1)
- VPS13B: Cohen syndrome (OMIM:216550)
- VPS33B: arthrogryposis, renal dysfunction, and cholestasis 1 (OMIM:208085, 30/62)
- WBP4: NEURODEVELOPMENTAL DISORDER WITH HYPOTONIA, FEEDING DIFFICULTIES, FACIAL DYSMORPHISM, AND BRAIN ABNORMALITIES (OMIM:620852, 2/8)
- WDR4: microcephaly, growth deficiency, seizures, and brain malformations (OMIM:618346, 2/2)
- WDR73: Galloway-Mowat syndrome 1 (OMIM:251300)
- WDR83OS: neurodevelopmental disorder with variable familial hypercholanemia (OMIM:621016, 3/5)
- WHCR (Wolf-Hirschhorn syndrome): Wolf-Hirschhorn syndrome (OMIM:194190, very frequent)
- WSB2: Luo-Agrawal neurodevelopmental syndrome (OMIM:621552, 2/5)
- YIPF5: microcephaly, epilepsy, and diabetes syndrome 2 (OMIM:619278, 6/6)
- YY1: Gabriele-de Vries syndrome (ORPHA:506358, occasional)
- ZFP57: Transient neonatal diabetes mellitus (ORPHA:99886, very frequent)
- ZNF335: microcephalic primordial dwarfism due to ZNF335 deficiency (OMIM:615095)
- ZNF668 (zinc finger protein 668): neurodevelopmental disorder with poor growth, large ears, and dysmorphic facies (OMIM:620194, 3/3)
- ZNF699: DEGCAGS syndrome (OMIM:619488, 1/13)
- ZNF808: pancreatic agenesis 3 (OMIM:620991, 15/15)

Genes in whose patients this phenotype was looked for and not seen (7):
- CDK4 (cyclin dependent kinase 4): primary autosomal recessive microcephaly 31 (OMIM:621507, 0/5)
- IFT140 (intraflagellar transport 140): Cranioectodermal dysplasia 5 (OMIM:621180, 0/1)
- NHEJ1 (non-homologous end joining factor 1): Cernunnos-XLF deficiency (OMIM:611291, 0/1)
- PPP2R5C (protein phosphatase 2 regulatory subunit B'gamma): Houge-Janssens syndrome 4 (OMIM:621185, 0/16)
- RNU2-2 (RNA, U2 small nuclear 2): developmental and epileptic encephalopathy 119 (OMIM:621304, 0/4)
- RNU5B-1 (RNA, U5B small nuclear 1): neurodevelopmental disorder with seizures and joint laxity (OMIM:621302, 0/6)
- ZRSR2 (zinc finger CCCH-type, RNA binding motif and serine/arginine rich 2): orofaciodigital syndrome 21 (OMIM:301132, 0/6)

Identifier: HP:0001518
Synonyms: Birth weight less than 10th percentile; Low birth weight
Parent terms: is a Decreased body weight
